Organism: Saccharomyces cerevisiae S288C
Source: Saccharomyces Genome Database phenotype annotations

Genes whose perturbation gives this phenotype (30):
- RGI1 (Rgi1p): null, classical genetics PMID:20567505
- SLM1 (phosphatidylinositol 4,5-bisphosphate-binding protein): unspecified, large-scale survey PMID:23416056
- NCP1 (NADPH--hemoprotein reductase): null, classical genetics PMID:10341423
- PIL1 (lipid-binding protein PIL1): reduction of function, systematic mutation set PMID:34663920
- YSP2 (Ysp2p): reduction of function, classical genetics PMID:29927351
- HEH2 (Heh2p): unspecified, large-scale survey PMID:23416056
- IZH2 (PAQR-type receptor): null, classical genetics, slight increase in resistance to Amp B PMID:22009226
- SLT2 (mitogen-activated serine/threonine-protein kinase SLT2): reduction of function, systematic mutation set PMID:34663920
- PMP3 (Pmp3p): unspecified, large-scale survey PMID:23416056; overexpression, classical genetics, 4-fold increase in tolerance relative to wt; resistance dependent on the integrity of the sphingolip PMID:25965669
- TUP1 (chromatin-silencing transcriptional regulator TUP1): null, classical genetics, significant increase in survival of the null mutant compared to wt cells treated with amphotericin B PMID:37566621
- ERG11 (sterol 14-demethylase): unspecified, large-scale survey PMID:23416056
- IRC23 (Irc23p): overexpression, classical genetics PMID:34482605
- AMN1 (Amn1p): null, classical genetics, null mutant is more resistant than wt in contrast to Σ1278b PMID:35361876
- TLD1 (triglyceride-associated lipolysis regulator TLD1): unspecified, large-scale survey PMID:23416056; overexpression, classical genetics PMID:32295440; overexpression, classical genetics PMID:34482605
- LAF1 (Laf1p): unspecified, large-scale survey PMID:23416056
- DPM1 (dolichyl-phosphate beta-D-mannosyltransferase): overexpression, classical genetics PMID:34482605
- SQS1 (Sqs1p): reduction of function, systematic mutation set PMID:34663920
- ERG6 (sterol 24-C-methyltransferase): unspecified, large-scale survey PMID:23416056; null, classical genetics, 4-fold increase in tolerance relative to wt PMID:25965669
- YAP1 (DNA-binding transcription factor YAP1): unspecified, large-scale survey PMID:23416056
- CYC8 (transcription regulator CYC8): null, classical genetics, significant increase in survival of the null mutant compared to wt cells treated with amphotericin B PMID:37566621
- LHP1 (tRNA maturation protein LHP1): reduction of function, systematic mutation set PMID:34663920
- OSH2 (oxysterol-binding protein related protein OSH2): null, classical genetics PMID:10341423
- PSG1 (Psg1p): unspecified, large-scale survey PMID:23416056
- PDR1 (drug-responsive transcription factor PDR1): unspecified, large-scale survey PMID:23416056
- CHS2 (chitin synthase CHS2): overexpression, classical genetics, increased resistance to AmB relative to wt PMID:39245192
- PHO23 (Pho23p): reduction of function, systematic mutation set PMID:34663920
- RPS7A (40S ribosomal protein eS7 RPS7A): unspecified, large-scale survey PMID:23416056
- IZH3 (Izh3p): null, classical genetics, significant increase in resistance to Amp B PMID:22009226
- RSM24 (mitochondrial 37S ribosomal protein mS35 RSM24): unspecified, large-scale survey PMID:23416056
- CHD1 (chromatin-remodeling ATPase CHD1): reduction of function, systematic mutation set PMID:34663920

Phenotype: resistance to chemicals: increased (amphotericin B)
Parent terms: is a resistance to chemicals: increased
